# Apraxia, oculomotor, Cogan type

Organism: Homo sapiens
Source: DisGeNET, all sources
Class: Congenital Abnormality

Score below 0.1, mostly text-mined (10):
APTX, ALDH3A2, CSTB, NPHP1, PTPRJ, RO60, TNF, TPO, XRCC1, INPP5E

UMLS: C0543874
